# URATE LEVELS (BMI INTERACTION)

Organism: Homo sapiens
Source: Enrichr library GWAS Catalog 2025
Set type: genes mapped to variants associated with a trait
Resource: https://www.ebi.ac.uk/gwas

Genes (31):
ANKH CENPC COL11A1 CSMD3 CXCL3 CXCL5 DDX18 DPP10 EDARADD EPHA5 ERAP1 ERAP2 ERO1B GPR155 MAP3K1 MINDY3 OLFM3 OR2S2 PABPC4L PCDH18 PRCP PTER RBFOX3 RFTN1 RNF6
TENM4 TNFRSF1B TRIM9 TRPS1 WIPF1 ZNF599
